Organism: Bos taurus
Source: Gene Ontology annotations
Aspect: biological process
Evidence codes: ISS sequence or structural similarity

Genes annotated directly (1):
- IKZF3 (IKAROS family zinc finger 3): involved in, ISS

Further genes annotated to more specific terms (72):
- TNFSF9 (TNF superfamily member 9)
- KAT5 (lysine acetyltransferase 5)
- IL23A (interleukin 23 subunit alpha)
- EP300 (E1A binding protein p300)
- RC3H2 (ring finger and CCCH-type domains 2)
- SOCS5 (suppressor of cytokine signaling 5)
- NCKAP1L (NCK associated protein 1 like)
- DUSP10 (dual specificity phosphatase 10)
- AMBRA1 (autophagy and beclin 1 regulator 1)
- RASGRP1 (RAS guanyl releasing protein 1)
- BMP4 (bone morphogenetic protein 4)
- ZBTB1 (zinc finger and BTB domain containing 1)
- ABL1 (ABL proto-oncogene 1, non-receptor tyrosine kinase)
- SART1 (spliceosome associated factor 1, recruiter of U4/U6.U5 tri-snRNP)
- IL7 (interleukin 7)
- BOLA-DRA (major histocompatibility complex, class II, DR alpha)
- NFKBIZ (NFKB inhibitor zeta)
- TGFB1 (transforming growth factor beta 1)
- DDRGK1 (DDRGK domain containing 1)
- IRF1 (interferon regulatory factor 1)
- SOCS1 (suppressor of cytokine signaling 1)
- IL4 (interleukin 4)
- SHH (sonic hedgehog signaling molecule)
- VSIR (V-set immunoregulatory receptor)
- SYK (spleen associated tyrosine kinase)
- CLPTM1 (CLPTM1 regulator of GABA type A receptor forward trafficking)
- TLR9 (toll like receptor 9)
- CD69 (CD69 molecule)
- KCNK18 (potassium two pore domain channel subfamily K member 18)
- NKAP (NFKB activating protein)
- SOX12 (SRY-box transcription factor 12)
- PIK3R6 (phosphoinositide-3-kinase regulatory subunit 6)
- SH3RF1 (SH3 domain containing ring finger 1)
- BRD2 (bromodomain containing 2)
- MMP14 (matrix metallopeptidase 14)
- ZAP70 (zeta chain of T cell receptor associated protein kinase 70)
- IL4I1 (interleukin 4 induced 1)
- NFAM1 (NFAT activating protein with ITAM motif 1)
- TBX21 (T-box transcription factor 21)
- XBP1 (X-box binding protein 1)
- FOXJ1 (forkhead box J1)
- GATA3 (GATA binding protein 3)
- ASCL2 (achaete-scute family bHLH transcription factor 2)
- ZC3H12A (zinc finger CCCH-type containing 12A)
- PCID2 (PCI domain containing 2)
- RC3H1 (ring finger and CCCH-type domains 1)
- RAG1 (recombination activating 1)
- FOXO3 (forkhead box O3)
- ZC3H8 (zinc finger CCCH-type containing 8)
- FOXP3 (forkhead box P3)
- NLRP3 (NLR family pyrin domain containing 3)
- CD27 (CD27 molecule)
- IHH (Indian hedgehog signaling molecule)
- PCK1 (phosphoenolpyruvate carboxykinase 1)
- A0AAF6ZDH4
- VNN1 (vanin 1)
- STAT5A (signal transducer and activator of transcription 5A)
- GLI3 (GLI family zinc finger 3)
- BCL6 (BCL6 transcription repressor)
- TMEM131L (transmembrane 131 like)
- STAT5B (signal transducer and activator of transcription 5B)
- LOXL3 (lysyl oxidase like 3)
- PRELID1 (PRELI domain containing 1)
- ZFP36L2 (ZFP36 ring finger protein like 2)
- RHOH (ras homolog family member H)
- CTLA4 (cytotoxic T-lymphocyte associated protein 4)
- IL27 (interleukin 27)
- ANXA1 (annexin A1)
- SMAD7 (SMAD family member 7)
- FCRL3 (Fc receptor like 3)
- JAK3 (Janus kinase 3)
- RHOA (ras homolog family member A)

GO term: regulation of lymphocyte differentiation
Any process that modulates the frequency, rate or extent of lymphocyte differentiation.
Identifier: GO:0045619
Parent terms: is a regulation of lymphocyte activation; is a regulation of leukocyte differentiation
Regulates: regulates lymphocyte differentiation
Child terms with annotated genes: regulation of natural killer cell differentiation (2); regulation of B cell differentiation (15); regulation of T cell differentiation (61); negative regulation of lymphocyte differentiation (23); positive regulation of lymphocyte differentiation (45)
